Organism: Sus scrofa
Source: Gene Ontology annotations
Aspect: biological process
Evidence codes: IBA biological aspect of ancestor; IEA electronic annotation

Genes annotated directly (1):
- PODXL (podocalyxin like): involved in, IBA

Genes annotated directly: involved in, IEA (5):
- CDH1 (cadherin 1)
- GTPBP4 (GTP binding protein 4)
- JAG1 (jagged canonical Notch ligand 1)
- NF2 (NF2, moesin-ezrin-radixin like (MERLIN) tumor suppressor)
- WNT1 (Wnt family member 1)

Further genes annotated to more specific terms (90):
- A0A8W4FF84
- ABCA12 (ATP binding cassette subfamily A member 12)
- ADAMTS18 (ADAM metallopeptidase with thrombospondin type 1 motif 18)
- ADIPOQ (adiponectin, C1Q and collagen domain containing)
- ADTRP (androgen dependent TFPI regulating protein)
- AKNA (AT-hook transcription factor)
- ALOX12 (arachidonate 12-lipoxygenase, 12S type)
- ANXA1 (annexin A1)
- ARG1 (arginase 1)
- ARG2 (arginase 2)
- ASCL2 (achaete-scute family bHLH transcription factor 2)
- ASS1 (argininosuccinate synthase 1)
- BMP2 (bone morphogenetic protein 2)
- BMP6 (bone morphogenetic protein 6)
- C1QTNF1 (C1q and TNF related 1)
- CBFB (core-binding factor subunit beta)
- CBL (Cbl proto-oncogene)
- CCL25 (C-C motif chemokine ligand 25)
- CCL28 (C-C motif chemokine ligand 28)
- CD274 (CD274 molecule)
- CD69 (CD69 molecule)
- CD9 (CD9 molecule)
- CDSN (corneodesmosin)
- CTLA4 (cytotoxic T-lymphocyte associated protein 4)
- CXCL12 (C-X-C motif chemokine ligand 12)
- DAPL1 (death associated protein like 1)
- DLG5 (discs large MAGUK scaffold protein 5)
- DUSP3 (dual specificity phosphatase 3)
- FGL1 (fibrinogen like 1)
- FOXJ1 (forkhead box J1)
- FOXP3 (forkhead box P3)
- FYN (FYN proto-oncogene, Src family tyrosine kinase)
- GLI3 (GLI family zinc finger 3)
- GLMN (glomulin, FKBP associated protein)
- GPNMB (glycoprotein nmb)
- HAVCR2 (hepatitis A virus cellular receptor 2)
- HFE (homeostatic iron regulator)
- IFNB1 (interferon beta 1)
- IHH (Indian hedgehog signaling molecule)
- IL10 (interleukin 10)
- IL2 (interleukin 2)
- IL29 (interleukin 29 (interferon, lambda 1))
- IRF1 (interferon regulatory factor 1)
- JAK3 (Janus kinase 3)
- LAG3 (lymphocyte activating 3)
- LAPTM5 (lysosomal protein transmembrane 5)
- LAX1 (lymphocyte transmembrane adaptor 1)
- LGALS9 (galectin 9)
- LOXL3 (lysyl oxidase like 3)
- MAD2L2 (mitotic arrest deficient 2 like 2)
- MDK (midkine)
- MIA3 (MIA SH3 domain ER export factor 3)
- NEXMIF (neurite extension and migration factor)
- NOTCH1 (notch receptor 1)
- NOTCH4 (notch receptor 4)
- PAG1 (phosphoprotein membrane anchor with glycosphingolipid microdomains 1)
- PDCD1 (programmed cell death 1)
- PDCD1LG2 (programmed cell death 1 ligand 2)
- PLA2G2A (phospholipase A2 group IIA)
- PLA2G2D (phospholipase A2 group IID)
- PLA2G2F (phospholipase A2 group IIF)
- PLA2G5 (phospholipase A2 group V)
- PPARA (peroxisome proliferator activated receptor alpha)
- PPM1F (protein phosphatase, Mg2+/Mn2+ dependent 1F)
- PRKAR1A (protein kinase cAMP-dependent type I regulatory subunit alpha)
- PTPN11 (protein tyrosine phosphatase non-receptor type 11)
- PTPN22 (protein tyrosine phosphatase non-receptor type 22)
- RC3H1 (ring finger and CCCH-type domains 1)
- RC3H2 (ring finger and CCCH-type domains 2)
- RGCC (regulator of cell cycle)
- RUNX3 (RUNX family transcription factor 3)
- SCRIB (scribble planar cell polarity protein)
- SERPINE2 (serpin family E member 2)
- SH2B3 (SH2B adaptor protein 3)
- SMAD7 (SMAD family member 7)
- STAT5A (signal transducer and activator of transcription 5A)
- TBX21 (T-box transcription factor 21)
- TGFB1 (transforming growth factor beta 1)
- TIGIT (T cell immunoreceptor with Ig and ITIM domains)
- TIPE2 (TNF alpha induced protein 8 like 2)
- TMEM131L (transmembrane 131 like)
- TMX1 (thioredoxin related transmembrane protein 1)
- UFL1 (UFM1 specific ligase 1)
- VEGFA (vascular endothelial growth factor A)
- VSIG4 (V-set and immunoglobulin domain containing 4)
- VSIR (V-set immunoregulatory receptor)
- VTCN1 (V-set domain containing T cell activation inhibitor 1)
- WNK1 (WNK lysine deficient protein kinase 1)
- ZBTB7B (zinc finger and BTB domain containing 7B)
- ZC3H8 (zinc finger CCCH-type containing 8)

GO term: negative regulation of cell-cell adhesion
Any process that stops, prevents or reduces the rate or extent of cell adhesion to another cell.
Identifier: GO:0022408
Synonyms: down regulation of cell-cell adhesion; down-regulation of cell-cell adhesion; downregulation of cell-cell adhesion
Parent terms: is a negative regulation of cell adhesion; is a regulation of cell-cell adhesion
Regulates: negatively regulates cell-cell adhesion
Child terms with annotated genes: negative regulation of cell-cell adhesion mediated by integrin (1); negative regulation of homotypic cell-cell adhesion (7); negative regulation of heterotypic cell-cell adhesion (3); negative regulation of calcium-independent cell-cell adhesion (1); delamination (3); negative regulation of leukocyte cell-cell adhesion (68); negative regulation of cell-cell adhesion mediated by cadherin (9)
